IMAZODAN
Homo sapiens, DSigDB

Evidence: ChEMBL activity

Targets (3):
- CYP1A2 (cytochrome P450 family 1 subfamily A member 2): AC50 158.49 nM
- CYP2D6 (cytochrome P450 family 2 subfamily D member 6 (gene/pseudogene)): AC50 2511.89 nM; Potency 2511.9 nM
- CYP3A4 (cytochrome P450 family 3 subfamily A member 4): AC50 1584.89 nM; Potency 1584.9 nM
